Organism: Homo sapiens
Source: Human Phenotype Ontology gene annotations

Genes with this phenotype in their diseases (14):
- ASPH (aspartate beta-hydroxylase): facial dysmorphism-lens dislocation-anterior segment abnormalities-spontaneous filtering blebs syndrome (OMIM:601552, 9/12)
- C1QTNF5 (C1q and TNF related 5): Late-onset retinal degeneration (ORPHA:67042, occasional)
- COQ2 (coenzyme Q2, polyprenyltransferase): multiple system atrophy (OMIM:146500)
- CYP1B1 (cytochrome P450 family 1 subfamily B member 1): Congenital glaucoma (ORPHA:98976, frequent)
- LRP5 (LDL receptor related protein 5): osteoporosis-pseudoglioma syndrome (OMIM:259770)
- LTBP2 (latent transforming growth factor beta binding protein 2): Congenital glaucoma (ORPHA:98976, frequent)
- MYOC (myocilin): Congenital glaucoma (ORPHA:98976, frequent)
- OVOL2 (ovo like zinc finger 2): posterior polymorphous corneal dystrophy 1 (OMIM:122000, occasional)
- PAN2 (poly(A) specific ribonuclease subunit PAN2): developmental delay with variable cardiac and renal congenital anomalies and dysmorphic facies (OMIM:621384, 1/5)
- PIGB (phosphatidylinositol glycan anchor biosynthesis class B): acrofrontofacionasal dysostosis 1 (OMIM:201180, occasional)
- ROBO1 (roundabout guidance receptor 1): neurooculorenal syndrome (OMIM:620305, 1/5)
- TEK (TEK receptor tyrosine kinase): Congenital glaucoma (ORPHA:98976, frequent)
- VWA8 (von Willebrand factor A domain containing 8): retinitis pigmentosa 97 (OMIM:620422, 1/11)
- ZEB2 (zinc finger E-box binding homeobox 2): Mowat-Wilson syndrome due to a ZEB2 point mutation (ORPHA:261552, occasional)

Phenotype: Iris atrophy
Loss of iris tissue (atrophy)
Identifier: HP:0001089
Synonyms: Iris degeneration
Parent terms: is a Abnormality iris morphology
